Phenotype: neoplasia
Species: Drosophila melanogaster
Database: FlyBase phenotype annotations (phenotypic class, or the anatomical structure affected)
Description: Phenotype that consists of abnormal growth of a tissue or organ due to increased numbers of cells, but in which the affected tissue or organ does not maintain its normal form.
Identifier: FBcv:0000723
Parent terms: is a abnormal size; is a increased cell number
Aspect: phenotypic class

Genes whose perturbation gives this phenotype (43):
- mats (mob as tumor suppressor): mats<roo> (somatic clone) PMID:15766530; mats<e235> (somatic clone) PMID:15766530; mats<roo> (adult stage, dominant) PMID:18472003; 1 more
- Cul5 (Cullin 5): Cul5<EY21463> (adult stage, female) PMID:20140218
- l(3)mbt (lethal (3) malignant brain tumor): l(3)mbt<E2> (recessive) PMID:2518684; l(3)mbt<P3> (recessive) PMID:2518684
- Syx7 (Syntaxin 7): Syx7<1> (somatic clone) PMID:16258546
- mer-on-3 (merlin on 3): mer-on-3<14> (recessive) PMID:9283598
- slmb (supernumerary limbs): slmb<8> (somatic clone) PMID:25053431; slmb<2> (somatic clone) PMID:25053431; slmb<UU11> (somatic clone) PMID:25053431
- tut (tumorous testis): tut<4> (adult stage, male) PMID:28190776
- Axn (Axin): Axn<h> (larval stage, somatic clone) PMID:12403704; Axn<V72R.Y86R.F87R.KI> (larval stage, somatic clone) PMID:26974125; Axn<KO> (larval stage, somatic clone) PMID:26974125; 1 more
- scrib (scribble): scrib<1> (somatic clone) PMID:17082773; scrib<673> (somatic clone) PMID:23708122; scrib<673> (somatic clone) PMID:16150723; 6 more
- dlg1 (discs large 1): dlg1<2> (third instar larval stage) PMID:25719210; dlg1<HMS00172> (third instar larval stage) PMID:25719210; dlg1<A40.2> (larval stage) PMID:31358113; 4 more
- dsh (dishevelled): dsh<3> (adult stage, somatic clone) PMID:14636555
- nerfin-1 (nervous fingers 1): nerfin-1<159> (adult stage, somatic clone) PMID:28242614
- l(2)gd1 (lethal (2) giant discs 1): l(2)gd1<d7> (somatic clone) PMID:17084358
- ds (dachsous): ds<05142> (late third instar larval stage) PMID:25074684
- brat (brain tumor): brat<2L-192-9> (somatic clone) PMID:16564014; brat<11> (third instar larval stage) PMID:16774999; brat<k06028> (third instar larval stage) PMID:28350987
- Drice (Death related ICE-like caspase): Drice<Δ1> (pupal stage) PMID:16887831
- hpo (hippo): hpo<BF33> (somatic clone) PMID:14561774; hpo<MGH3> (somatic clone) PMID:12941274; hpo<MGH1> (somatic clone) PMID:12941274
- bam (bag of marbles): bam<Δ86> (oogenesis, oogenesis) PMID:29198563; bam<Δ86> (female, germline clone) PMID:24876388
- l(2)gl (lethal (2) giant larvae): l(2)gl<4> (somatic clone - Minute background) PMID:23708122; l(2)gl<4> (recessive) PMID:9510549
- hop (hopscotch): hop<Tum> (dominant) PMID:16055650
- wts (warts): wts<x1> (somatic clone) PMID:21311569
- snf (sans fille): snf<148> (dominant, oogenesis) PMID:31329582
- brk (brinker): brk<M68> (adult stage) PMID:15371310; brk<M68> (somatic clone, third instar larval stage) PMID:15371310
- Vps35 (Vacuolar protein sorting 35): Vps35<E42> (larval stage) PMID:30176986
- aurA (aurora A): aurA<8839> (third instar larval stage) PMID:35377889; aurA<8839> (third instar larval stage) PMID:26568519
- srn (stern): srn<88> (recessive) PMID:9283598
- Pc (Polycomb): Pc<15> (somatic clone) PMID:19749759; Pc<15> (somatic clone) PMID:22096074
- ana2 (anastral spindle 2): ana2<169> (larval stage, somatic clone) PMID:21920316; ana2<719> (larval stage, somatic clone) PMID:21920316
- Schip1 (Schwannomin interacting protein 1): Schip1<49> (adult stage, somatic clone) PMID:26954546
- Scm (Sex comb on midleg): Scm<82-02> (cell non-autonomous, somatic clone) PMID:25772304; Scm<82-01> (cell non-autonomous, somatic clone) PMID:25772304
- otu (ovarian tumor): otu<PΔ3> (female) PMID:12000643; otu<17> (dominant, oogenesis) PMID:31329582
- Csk (C-terminal Src kinase): Csk<j1D8> (adult stage, somatic clone) PMID:15254235
- upd1 (unpaired 1): upd1<GMR.PB> (adult stage) PMID:14668372
- Su(var)2-1 (Suppressor of variegation 2-1): Su(var)2-1<ova-1> (oogenesis, recessive) PMID:30648969
- pros (prospero): pros<17> (third instar larval stage) PMID:28350987; pros<17> (somatic clone) PMID:16564014; pros<17> (larval stage, somatic clone) PMID:16564014
- Sox21a (Sox21a): Sox21a<JC1> (adult stage, somatic clone) PMID:27187149; Sox21a<JC2> (adult stage, progressive) PMID:27187149; Sox21a<JC1> (adult stage, progressive) PMID:27187149
- ex (expanded): ex<k12913> (adult stage, cell non-autonomous, male, somatic clone) PMID:18095349; ex<AP49> (adult stage, cell non-autonomous, male, somatic clone) PMID:18095349; ex<e1> (adult stage, cell non-autonomous, male, somatic clone) PMID:18095349
- shi (shibire): shi<FL54> (recessive) PMID:20226669
- PPO1 (Prophenoloxidase 1): PPO1<Bc> (dominant) PMID:7568155; PPO1<Bc> (dominant) PMID:7859742
- Chc (Clathrin heavy chain): Chc<3> (recessive) PMID:20226669
- fu (fused): fu<50> (oogenesis, oogenesis) PMID:16516445; fu<52> (oogenesis, oogenesis) PMID:16516445; fu<41> (oogenesis, oogenesis) PMID:16516445; 1 more
- Ras85D (Ras oncogene at 85D): Ras85D<V12.ey> (adult stage, temperature conditional) PMID:9389658
- Sce (Sex combs extra): Sce<1> (somatic clone) PMID:19749759
